# Autosomal dominant secondary polycythemia ORPHA:247511

Organism: Homo sapiens
Source: Enrichr library Orphanet Augmented 2021
Set type: genes associated with a disease
Resource: http://www.orphadata.org/

Genes (103):
F2 ERRFI1 CFB NTN4 ALB FGB EPS8 AGTR1 SERPINA5 NHERF2 GNG12 C3 NR2F2 EGLN1 VTN ANGPTL4 SERPINA3 PXDC1 ABLIM3 APOB EGFR C1R IL13RA1 SLC17A2 CDC42EP4
IGFBP3 AHSG NPAS2 C8A NDRG1 SLC28A1 EPO STBD1 FGG ANGPTL8 TSPAN9 GPX3 FAM114A1 TMEM37 RNASE4 HTRA1 SMLR1 DEPP1 MAOA AGT ACOX2 NR0B2 SELENOP EFNA1 SMPDL3A
PPP1R3C PLSCR4 PLPP3 TBX3 TNS2 F10 SYNPO SLC22A3 C1S FGA BOK MTARC2 RBP4 SNX33 RNF128 YAP1 RAB11FIP5 AOX1 CCN2 S100A16 MBL2 INHBB SERPINC1 LAMB2 SERPINA4
PPIC FKBP9 RHOB AADAC PTPN21 HYAL1 IGFBP1 LURAP1L FZD4 SERPINA7 EPAS1 ANG IL1R1 CDC42EP1 HSPB8 TCIM CFI VEGFA C1orf115 PROS1 TM4SF1 NNMT FGL1 APOC3 SAA4
GATA6 IGF2 EPHX1
